Organism: Mus musculus
Source: miEAA, miRWalk GO mature

microRNAs (32):
- mmu-let-7b-5p
- mmu-miR-122-5p
- mmu-miR-124-3p
- mmu-miR-136-5p
- mmu-miR-141-3p
- mmu-miR-149-5p
- mmu-miR-15a-5p
- mmu-miR-17-5p
- mmu-miR-181a-5p
- mmu-miR-192-5p
- mmu-miR-19b-3p
- mmu-miR-200a-3p
- mmu-miR-200b-3p
- mmu-miR-200c-3p
- mmu-miR-215-5p
- mmu-miR-223-3p
- mmu-miR-24-3p
- mmu-miR-26a-5p
- mmu-miR-297a-5p
- mmu-miR-301b-3p
- mmu-miR-30e-5p
- mmu-miR-31-5p
- mmu-miR-324-3p
- mmu-miR-340-5p
- mmu-miR-34b-5p
- mmu-miR-362-5p
- mmu-miR-425-5p
- mmu-miR-429-3p
- mmu-miR-541-5p
- mmu-miR-758-3p
- mmu-miR-7b-5p
- mmu-miR-9-5p

microRNA set: GO0030177 positive regulation of wnt receptor signaling pathway
